# aromatic amino acid metabolic process

Organism: Candida dubliniensis CD36
Source: Gene Ontology annotations
Aspect: biological process
Evidence codes: IEA electronic annotation

The chemical reactions and pathways involving aromatic amino acid family, amino acids with aromatic ring (phenylalanine, tyrosine, tryptophan).

Genes annotated directly (1):
- CD36_20740 (uncharacterized protein): acts upstream of or within, IEA

Further genes annotated to more specific terms (6):
ARO1, ARO3, ARO4, ARO7, CD36_08000, CD36_51480

Identifier: GO:0009072
Synonyms: aromatic amino acid family metabolic process; aromatic amino acid family metabolism
Parent terms: is a amino acid metabolic process; is a carboxylic acid metabolic process
Child terms with annotated genes: aromatic amino acid biosynthetic process (4); aromatic amino acid catabolic process (2)
